# Lissencephaly syndrome, Norman-Roberts type

Organism: Homo sapiens
Source: Orphanet rare diseases and associated genes

Lissencephaly syndrome, Norman-Roberts type is characterised by the association of lissencephaly type I with craniofacial anomalies (severe microcephaly, a low sloping forehead, a broad and prominent nasal bridge and widely set eyes) and postnatal growth retardation.

Associated genes (3):
- RELN (reelin): disease-causing germline mutation(s), PMID:10973257
- NDE1 (nudE neurodevelopment protein 1): disease-causing germline mutation(s), PMID:21529751 PMID:21529752
- KATNB1 (katanin regulatory subunit B1): disease-causing germline mutation(s), PMID:25521378 PMID:25521379

Identifier: ORPHA:89844
Parent terms: is a Microlissencephaly
